microRNA set: GO0003950 nadposi adp ribosyltransferase activity
Species: Homo sapiens
Database: miEAA, miRWalk GO mature

microRNAs (55):
hsa-let-7b-5p, hsa-let-7c-5p, hsa-miR-103a-3p, hsa-miR-122-5p, hsa-miR-1225-3p, hsa-miR-124-3p, hsa-miR-125b-5p, hsa-miR-1260b, hsa-miR-128-3p, hsa-miR-1301-3p, hsa-miR-132-3p, hsa-miR-138-5p, hsa-miR-145-5p, hsa-miR-148b-3p, hsa-miR-149-5p, hsa-miR-16-5p, hsa-miR-181a-5p, hsa-miR-181b-5p, hsa-miR-181c-5p, hsa-miR-192-5p, hsa-miR-193b-3p, hsa-miR-199a-5p, hsa-miR-21-5p, hsa-miR-215-5p, hsa-miR-216a-5p,
hsa-miR-217-5p, hsa-miR-221-3p, hsa-miR-223-3p, hsa-miR-26b-5p, hsa-miR-30b-5p, hsa-miR-30e-5p, hsa-miR-31-3p, hsa-miR-324-3p, hsa-miR-324-5p, hsa-miR-331-3p, hsa-miR-335-5p, hsa-miR-339-5p, hsa-miR-34a-5p, hsa-miR-375-3p, hsa-miR-421, hsa-miR-449a, hsa-miR-449b-5p, hsa-miR-454-5p, hsa-miR-484, hsa-miR-590-3p, hsa-miR-615-3p, hsa-miR-7-5p, hsa-miR-744-5p, hsa-miR-769-5p, hsa-miR-874-3p,
hsa-miR-877-3p, hsa-miR-9-5p, hsa-miR-92a-3p, hsa-miR-93-3p, hsa-miR-98-5p
